Transcription factor: RFX7 (regulatory factor X7)
Species: Homo sapiens
Database: ChEA3 tissue library, endocrine glands
Content: genes co-expressed with the factor in samples of this tissue

Co-expressed genes (300):
BRWD3, SP1, PRDM10, CUL4B, MAP1B, ABHD2, FASTKD2, USP32, QSER1, BPNT2, PRKD3, PCNX1, AHCTF1, REST, AL109923.1, NEK7, MED1, ERBIN, NUP98, URB1, DIDO1, DIP2B, EIF2A, HCFC1, TRIM37,
SOCS6, SEC24A, OSBPL8, GNA13, CHIC1, PPP3R1, LHFPL2, HEATR1, MAP3K7, EGFR, DIS3, ANAPC1, AGFG1, USP24, DSE, PIAS1, ABCA1, JADE3, CACUL1, ARCN1, RASSF8, DYNC1H1, WAPL, VPS13A, CAMSAP2,
TAF4, STT3B, TRIO, CLTC, DST, MTX3, PID1, SLC6A6, CAMSAP1, GZF1, DESI2, ENTPD7, RBM12, UBE4A, ZFP91, ZFC3H1, LRRC8C, ATE1, C6orf120, FOSL2, GLCE, FAM13B, ZFR, INO80, RALGAPB,
SCYL2, ZNF592, ZBTB40, FAF2, RNF169, ANKRD28, ANKRD17, RAB22A, SEC16A, GSK3B, EFL1, MTF1, POLR1A, FNDC3B, RPS6KC1, ANKRD50, RIC1, EPS15, TRIM33, PHLPP1, TASOR2, USP9X, RORA, GPR75, TNKS,
XRN2, ERCC6L2, RTTN, SHLD2, IPO11, TRAPPC10, ARHGAP21, KLHL29, WDFY3, EXOC8, SON, NSMAF, EEA1, ZBTB38, PRKCA, POLG, ARFGEF2, BICD2, GPR135, SEC24B, NFAT5, QKI, BTBD1, CDC42BPA, TAF4B,
BACH1, URB2, GLI3, NOTCH2, MID1, AC092881.1, TCF12, ZBTB26, COL12A1, UHMK1, ADO, PAPOLA, FHIP2A, IPO7, XPO4, CCDC91, LRPPRC, DNAJC13, SDAD1, PURB, GLUD1, LRCH1, FASTKD5, RP11-56B16.2, ATR,
PRRC2C, TNPO1, ARHGAP32, TMPPE, ASCC3, WASHC4, MEF2A, TXLNG, PLEKHA8, UBR4, PANK3, ASXL1, ZC3H11A, NCOA3, GBE1, MYSM1, LRP1, ITCH, UBR3, CLIC4, CHD8, ETF1, KMT2A, SF3B1, BBS10,
TUT7, FOXJ3, SEC23IP, MAP3K4, KLHL11, CDK12, AREL1, UBTD2, PPP1R15B, FLNA, THAP12, ATP11B, COG3, ZNF800, NRIP1, PTBP3, ASXL2, CTD-2010I16.1, ZNF281, CCNT1, RHOT1, MYO9B, LUZP1, MINAR1, POLR2M,
STK35, VEZF1, EIF3A, GCNT7, MARCHF7, PICALM, CNTF, CSNK2A1, ZBTB6, RP13-210D15.8, NF1, RANBP2, CEP350, ICE1, CDK13, ELK1, ITPRID2, PPP4R1L, CLOCK, RP11-958N24.1, PREX1, POLR2B, IQGAP1, ZBED4, OPA1,
MFAP3, FAM186B, UTP20, CELF1, PIK3CA, BTAF1, NID1, WDR36, BNIP2, CHST11, DENND5A, RBM27, AP1G1, HNRNPA1P49, PCID2, NIPA1, OMG, LPP, MTMR2, TXLNA, ZNF805, HDLBP, PRPF8, GCN1, ZNF518B,
ROCK2, UBE3A, FBXO28, PRKDC, EIF4G2, RARS1, GNS, RLIM, TP53TG5, SLAIN2, PSAP, RP11-192M23.1, TMED7-TICAM2, SCAF8, TEAD1, NEU3, RAD21, FNDC3A, SNX9, TENT4A, MBNL2, BCLAF1, DDX21, TTBK2, PPP6R3,
CTDP1, MOB1A, PWWP2A, ZKSCAN8, HUWE1, LRRC37A15P, HIVEP2, SLIT2, KLF7, EEF2, USP34, STAM2, FGF2, RAB3GAP2, WDFY1, FAM168B, RP3-509L4.3, UBA6, OTUD4, NR1D2, SWT1, TMEM165, RP11-529K1.3, UAP1, NCKAP1
